esr1
Homo sapiens, Harmonizome dataset GeneRIF Biological Term Annotations

estrogen receptor 1. This gene encodes an estrogen receptor, a ligand-activated transcription factor composed of several domains important for hormone binding, DNA binding, and activation of transcription. The protein localizes to the nucleus where it may form a homodimer or a heterodimer with estrogen receptor 2. Estrogen and its receptors are essential for sexual development and reproductive function, but also play a role in other tissues such as bone. Estrogen receptors are also involved in pathological processes including breast cancer, endometrial cancer, and osteoporosis. Alternative promoter usage and alternative splicing result in dozens of transcript variants, but the full-length nature of many of these variants has not been determined. [provided by RefSeq, Mar 2014] (NCBI Entrez Gene Database, 2099)

Set type: biological term
Association: gene-biological term associations from literature-supported statements describing functions of genes
Measurement: association by literature curation

Genes (70):
ABCB1, AICDA, AR, ATM, BGN, BRCA1, CCND1, CDH3, CDKN1A, CDKN2A, CETP, COMT, CXCL12, CXCR4, CYP17A1, CYP19A1, CYP2C19, DNMT1, EGF, EGFR, ERBB2, ERBB4, ESR1, ESR2, FBXW7,
FOXC1, FSHR, GSTP1, HDAC1, HIF1A, HOXC4, HSD17B1, IGF2, IL6, KCNE1, LHCGR, LINC-PINT, LPL, MAPK3, MIR18A, MIR222, MLH1, MTA1, NEWENTRY, NOS2, NOS3, NR1I2, NR2E3, PARP1, PCNA,
PGR, PPARG, PPP2R2B, PTEN, PTRH2, RNF31, SENP2, SFN, SP1, SRD5A1, SRD5A2, SYNE1, THRA, TNFRSF11B, TNFSF11, TP53, UGT1A1, UGT2B15, VDR, XBP1
